Organism: Homo sapiens
Source: HGNC gene groups

Members (3):
- PON3 (paraoxonase 3)
- PON2 (paraoxonase 2)
- PON1 (paraoxonase 1)

Gene group: Paraoxonases (PON)
Paraoxonases are a group of enzymes involved in the hydrolysis of organophosphates. References: PMID:27238723.
Identifier: HGNC group 463
